GO term: negative regulation of filamentous growth of a population of unicellular organisms in response to pH
Species: Candida tropicalis MYA-3404
Database: Gene Ontology annotations
Description: Any process that stops, prevents or reduces the frequency, rate or extent of filamentous growth of a population of unicellular organisms in response to pH.
Identifier: GO:1900742
Synonyms: down regulation of filamentous growth of a population of unicellular organisms in response to pH; down-regulation of filamentous growth of a population of unicellular organisms in response to pH; downregulation of filamentous growth of a population of unicellular organisms in response to pH
Parent terms: is a negative regulation of response to stimulus; is a negative regulation of filamentous growth of a population of unicellular organisms; is a regulation of filamentous growth of a population of unicellular organisms in response to pH
Regulates: negatively regulates filamentous growth of a population of unicellular organisms in response to pH
Child terms with annotated genes: negative regulation of filamentous growth of a population of unicellular organisms in response to neutral pH (1)
Aspect: biological process
Evidence codes: IEA electronic annotation

Genes annotated directly: acts upstream of or within, IEA (4):
BCR1, CRK1, RFG1, RIM101

Further genes annotated to more specific terms (1):
- HAP5 (Hap5p)
